# Kidney Failure, Acute

Organism: Homo sapiens
Source: DisGeNET, curated associations
Class: Disease or Syndrome

Associated genes (101):
- ATP5F1B (ATP synthase F1 subunit beta): score 0.50; CTD; 1 papers
- ALB (albumin): score 0.40; CTD; 4 papers
- CST3 (cystatin C): score 0.40; CTD; 2 papers
- EPO (erythropoietin): score 0.40; CTD; 2 papers
- HMOX1 (heme oxygenase 1): score 0.40; CTD; 1 papers
- IL6 (interleukin 6): score 0.40; CTD; 1 papers
- IL10 (interleukin 10): score 0.40; CTD; 1 papers
- LCN2 (lipocalin 2): score 0.40; CTD; 5 papers
- NFE2L2 (NFE2 like bZIP transcription factor 2): score 0.40; CTD; 1 papers
- TLR4 (toll like receptor 4): score 0.40; CTD; 1 papers
- TNF (tumor necrosis factor): score 0.40; CTD; 3 papers
- TP53 (tumor protein p53): score 0.40; CTD; 1 papers
- VEGFA (vascular endothelial growth factor A): score 0.40; CTD; 2 papers
- HAVCR1 (hepatitis A virus cellular receptor 1): score 0.40; CTD; 10 papers
- SIRT1 (sirtuin 1): score 0.39; CTD; 1 papers
- HP (haptoglobin): score 0.38; CTD; 1 papers
- EDN1 (endothelin 1): score 0.36; CTD; 1 papers
- IGF1 (insulin like growth factor 1): score 0.36; CTD; 1 papers
- TLR2 (toll like receptor 2): score 0.36; CTD; 1 papers
- B2M (beta-2-microglobulin): score 0.35; CTD; 3 papers
- GFER (growth factor, augmenter of liver regeneration): score 0.35; CTD; 1 papers
- SPP1 (secreted phosphoprotein 1): score 0.35; CTD; 2 papers
- TTR (transthyretin): score 0.35; CTD; 1 papers
- SLC22A12 (solute carrier family 22 member 12): score 0.35; CTD; 1 papers
- AVP (arginine vasopressin): score 0.34; CTD; 1 papers
- EGFR (epidermal growth factor receptor): score 0.34; CTD; 1 papers
- PPARG (peroxisome proliferator activated receptor gamma): score 0.34; CTD; 3 papers
- TNFRSF12A (TNF receptor superfamily member 12A): score 0.34; CTD; 1 papers
- NQO1 (NAD(P)H quinone dehydrogenase 1): score 0.33; CTD; 1 papers
- KLK1 (kallikrein 1): score 0.33; CTD; 1 papers
- MPO (myeloperoxidase): score 0.33; CTD; 1 papers
- NOS3 (nitric oxide synthase 3): score 0.33; CTD; 1 papers
- TGFB1 (transforming growth factor beta 1): score 0.33; CTD; 1 papers
- G6PD (glucose-6-phosphate dehydrogenase): score 0.32; CTD; 3 papers
- GSK3B (glycogen synthase kinase 3 beta): score 0.32; CTD; 1 papers
- HSPA1A (heat shock protein family A (Hsp70) member 1A): score 0.32; CTD; 2 papers
- LRP2 (LDL receptor related protein 2): score 0.32; CTD; 1 papers
- TFF3 (trefoil factor 3): score 0.32; CTD; 1 papers
- MIR140 (microRNA 140): score 0.32; CTD; 1 papers
- MIR192 (microRNA 192): score 0.32; CTD; 1 papers
- AMBP (alpha-1-microglobulin/bikunin precursor): score 0.31; CTD; 2 papers
- BAX (BCL2 associated X, apoptosis regulator): score 0.31; CTD; 1 papers
- C3 (complement C3): score 0.31; CTD; 1 papers
- CD44 (CD44 molecule (IN blood group)): score 0.31; CTD; 1 papers
- CLU (clusterin): score 0.31; CTD; 6 papers
- EPHX2 (epoxide hydrolase 2): score 0.31; CTD; 1 papers
- GAS6 (growth arrest specific 6): score 0.31; CTD; 1 papers
- GSTA1 (glutathione S-transferase alpha 1): score 0.31; CTD; 1 papers
- NOS2 (nitric oxide synthase 2): score 0.31; CTD; 1 papers
- SERPINA1 (serpin family A member 1): score 0.31; CTD; 1 papers
- PLG (plasminogen): score 0.31; CTD; 1 papers
- POMC (proopiomelanocortin): score 0.31; CTD; 1 papers
- SOD1 (superoxide dismutase 1): score 0.31; CTD; 1 papers
- FSTL1 (follistatin like 1): score 0.31; CTD; 1 papers
- IL20 (interleukin 20): score 0.31; CTD; 1 papers
- MIR10A (microRNA 10a): score 0.31; CTD; 1 papers
- A2M (alpha-2-macroglobulin): score 0.30; CTD; 1 papers
- AFM (afamin): score 0.30; CTD; 1 papers
- AHSG (alpha 2-HS glycoprotein): score 0.30; CTD; 1 papers
- BDKRB2 (bradykinin receptor B2): score 0.30; CTD; 1 papers
- CCR5 (C-C motif chemokine receptor 5): score 0.30; CTD; 1 papers
- CP (ceruloplasmin): score 0.30; CTD; 1 papers
- CYP2C19 (cytochrome P450 family 2 subfamily C member 19): score 0.30; CTD; 1 papers
- CYP2C9 (cytochrome P450 family 2 subfamily C member 9): score 0.30; CTD; 1 papers
- CYP2D6 (cytochrome P450 family 2 subfamily D member 6 (gene/pseudogene)): score 0.30; CTD; 1 papers
- HBEGF (heparin binding EGF like growth factor): score 0.30; CTD; 1 papers
- GC (GC vitamin D binding protein): score 0.30; CTD; 1 papers
- GSTM2 (glutathione S-transferase mu 2): score 0.30; CTD; 1 papers
- GSTP1 (glutathione S-transferase pi 1): score 0.30; CTD; 1 papers
- HBG2 (hemoglobin subunit gamma 2): score 0.30; CTD; 2 papers
- HEXB (hexosaminidase subunit beta): score 0.30; CTD; 1 papers
- HPX (hemopexin): score 0.30; CTD; 1 papers
- IFNA2 (interferon alpha 2): score 0.30; CTD; 1 papers
- IGFBP1 (insulin like growth factor binding protein 1): score 0.30; CTD; 1 papers
- INS (insulin): score 0.30; CTD; 1 papers
- KNG1 (kininogen 1): score 0.30; CTD; 2 papers
- MTHFR (methylenetetrahydrofolate reductase): score 0.30; CTD; 1 papers
- NFKB1 (nuclear factor kappa B subunit 1): score 0.30; CTD; 1 papers
- NPPA (natriuretic peptide A): score 0.30; CTD; 3 papers
- ORM1 (orosomucoid 1): score 0.30; CTD; 1 papers
- SLC11A1 (solute carrier family 11 member 1): score 0.30; CTD; 1 papers
- TF (transferrin): score 0.30; CTD; 1 papers
- RAPGEF3 (Rap guanine nucleotide exchange factor 3): score 0.30; CTD; 1 papers
- GPNMB (glycoprotein nmb): score 0.30; CTD; 1 papers
- UGT1A9 (UDP glucuronosyltransferase family 1 member A9): score 0.30; CTD; 1 papers
- UGT1A1 (UDP glucuronosyltransferase family 1 member A1): score 0.30; CTD; 1 papers
- AMN (amnion associated transmembrane protein): score 0.30; CTD; 1 papers
- SLC22A24 (solute carrier family 22 member 24): score 0.30; CTD; 2 papers
- UOX (urate oxidase (pseudogene)): score 0.30; CTD; 1 papers
- MIRLET7I (microRNA let-7i): score 0.30; CTD; 1 papers
- MIR122 (microRNA 122): score 0.30; CTD; 1 papers
- MIR143 (microRNA 143): score 0.30; CTD; 1 papers
- MIR148A (microRNA 148a): score 0.30; CTD; 1 papers
- MIR215 (microRNA 215): score 0.30; CTD; 1 papers
- MIR23A (microRNA 23a): score 0.30; CTD; 1 papers
- MIR25 (microRNA 25): score 0.30; CTD; 1 papers
- MIR30A (microRNA 30a): score 0.30; CTD; 1 papers
- MIR30D (microRNA 30d): score 0.30; CTD; 1 papers
- MIR99A (microRNA 99a): score 0.30; CTD; 1 papers
- MIR146B (microRNA 146b): score 0.30; CTD; 1 papers
- OCLN (occludin): score 0.30; CTD; 1 papers

UMLS: C0022660
